# Eat me Signal: Apoptotic Cell Initiates Phagocytosis

Organism: Homo sapiens
Source: Enrichr library Elsevier Pathway Collection
Set type: genes taking part in a curated pathway
Resource: http://www.transgene.ru/disease-pathways/

Genes (25):
- ANXA2 (annexin A2)
- CD36 (CD36 molecule (CD36 blood group))
- TIMD4 (T cell immunoglobulin and mucin domain containing 4)
- ANO6 (anoctamin 6)
- XKR8 (XK related 8)
- SCARF1 (scavenger receptor class F member 1)
- MFGE8 (milk fat globule EGF and factor V/VIII domain containing)
- CALR (calreticulin)
- TGM2 (transglutaminase 2)
- CASP3 (caspase 3)
- CD14 (CD14 molecule)
- THBS1 (thrombospondin 1)
- PROS1 (protein S)
- LRP1 (LDL receptor related protein 1)
- ICAM3 (intercellular adhesion molecule 3)
- ADGRB1 (adhesion G protein-coupled receptor B1)
- ANXA5 (annexin A5)
- TYRO3 (TYRO3 protein tyrosine kinase)
- STAB2 (stabilin 2)
- MERTK (MER proto-oncogene, tyrosine kinase)
- HAVCR2 (hepatitis A virus cellular receptor 2)
- AXL (AXL receptor tyrosine kinase)
- HAVCR1 (hepatitis A virus cellular receptor 1)
- GAS6 (growth arrest specific 6)
- CASP7 (caspase 7)
